# trace-amine receptor activity

Organism: Homo sapiens
Source: Gene Ontology annotations
Aspect: molecular function
Evidence codes: IBA biological aspect of ancestor; IDA direct assay; IEA electronic annotation; ISS sequence or structural similarity

Combining with a trace amine to initiate a change in cell activity. Trace amines are biogenic amines that are synthesized from aromatic amino acids and are substrates for monoamine oxidase, and are therefore detectable only at trace levels in mammals.

Genes annotated directly (8):
- OR5AN1 (olfactory receptor family 5 subfamily AN member 1): enables, IBA
- TAAR1 (trace amine associated receptor 1): enables, IDA PMID:11459929; IDA PMID:11723224; IDA PMID:31399635; IDA PMID:37935376; 5 more
- TAAR2 (trace amine associated receptor 2): enables, IEA; IBA
- TAAR3P (trace amine associated receptor 3, pseudogene): enables, IEA; ISS; IBA
- TAAR5 (trace amine associated receptor 5): enables, IEA; IBA
- TAAR6 (trace amine associated receptor 6): enables, IEA; ISS; IBA
- TAAR8 (trace amine associated receptor 8): enables, IEA; IBA
- TAAR9 (trace amine associated receptor 9): enables, IEA; ISS; IBA

Identifier: GO:0001594
Parent terms: is a G protein-coupled amine receptor activity
Child terms with annotated genes: trimethylamine receptor activity (1)
